Organism: Mus musculus
Source: MSigDB 2026.2.Mm, GO molecular function

Members (7):
Adad1, Adad2, Adar, Adarb1, Adarb2, Adat1, Adat2

Set: GOMF_TRNA_SPECIFIC_ADENOSINE_DEAMINASE_ACTIVITY
tRNA-specific adenosine deaminase activity
Exact source: GO:0008251
